# hsa04612 Antigen processing and presentation

Organism: Homo sapiens
Source: miEAA, miRWalk Pathways mature

microRNAs (103):
- hsa-miR-339-5p
- hsa-miR-182-5p
- hsa-miR-877-5p
- hsa-miR-106b-5p
- hsa-miR-33a-5p
- hsa-miR-93-3p
- hsa-miR-122-5p
- hsa-miR-181d-5p
- hsa-miR-15b-5p
- hsa-miR-93-5p
- hsa-miR-330-5p
- hsa-miR-760
- hsa-miR-16-5p
- hsa-miR-3943
- hsa-miR-34a-5p
- hsa-miR-103a-3p
- hsa-miR-130b-5p
- hsa-miR-152-3p
- hsa-miR-320a-3p
- hsa-miR-149-5p
- hsa-miR-30e-5p
- hsa-miR-222-3p
- hsa-miR-326
- hsa-let-7e-5p
- hsa-miR-342-3p
- hsa-miR-125b-5p
- hsa-miR-324-5p
- hsa-miR-200b-3p
- hsa-miR-186-5p
- hsa-let-7b-5p
- hsa-miR-132-3p
- hsa-miR-485-3p
- hsa-miR-140-3p
- hsa-miR-100-5p
- hsa-miR-155-5p
- hsa-miR-146a-5p
- hsa-miR-10b-5p
- hsa-miR-346
- hsa-miR-185-5p
- hsa-miR-204-5p
- hsa-miR-615-3p
- hsa-miR-196a-5p
- hsa-miR-148a-3p
- hsa-miR-25-3p
- hsa-miR-22-3p
- hsa-miR-10a-5p
- hsa-miR-335-5p
- hsa-miR-505-3p
- hsa-miR-17-5p
- hsa-miR-30c-5p
- hsa-miR-940
- hsa-miR-744-5p
- hsa-miR-935
- hsa-miR-9-5p
- hsa-miR-484
- hsa-miR-361-5p
- hsa-miR-92b-3p
- hsa-miR-328-3p
- hsa-miR-34b-5p
- hsa-miR-146b-5p
- hsa-miR-183-5p
- hsa-miR-196b-5p
- hsa-miR-331-3p
- hsa-miR-24-3p
- hsa-miR-26b-5p
- hsa-miR-92a-3p
- hsa-miR-425-5p
- hsa-miR-423-3p
- hsa-miR-18a-3p
- hsa-miR-455-3p
- hsa-miR-192-5p
- hsa-miR-193b-3p
- hsa-miR-30d-5p
- hsa-miR-296-3p
- hsa-miR-378a-5p
- hsa-miR-148b-3p
- hsa-miR-378a-3p
- hsa-miR-15a-5p
- hsa-miR-30a-5p
- hsa-miR-181a-5p
- hsa-miR-425-3p
- hsa-let-7d-5p
- hsa-miR-642a-5p
- hsa-miR-203a-3p
- hsa-miR-221-3p
- hsa-miR-1226-3p
- hsa-miR-26a-5p
- hsa-miR-942-5p
- hsa-miR-27b-3p
- hsa-miR-501-5p
- hsa-miR-877-3p
- hsa-miR-215-5p
- hsa-miR-18a-5p
- hsa-miR-375-3p
- hsa-miR-7-5p
- hsa-miR-124-3p
- hsa-miR-652-3p
- hsa-miR-151a-5p
- hsa-miR-197-3p
- hsa-miR-324-3p
- hsa-miR-1296-5p
- hsa-miR-1-3p
- hsa-miR-421
